# holocarboxylase synthetase deficiency

Organism: Xenopus laevis
Source: Alliance of Genome Resources disease annotations
Evidence codes: IEA electronic annotation

A multiple carboxylase deficiency that involves a deficiency in holocarboxylase synthetase.

Associated genes (1):
- hlcs.L (holocarboxylase synthetase (biotin-(proprionyl-CoA-carboxylase (ATP-hydrolysing)) ligase) L homeolog): implicated via orthology, IEA based on HLCS (Hsa)

Identifier: DOID:859
Synonyms: biotin-(propionyl-CoA-carboxylase) ligase deficiency; Early Onset Biotin Responsive Multiple Carboxylase Deficiency; Early Onset Combined Carboxylase Deficiency; HLCS Deficiencies; HLCS Deficiency; Holocarboxylase Synthetase Deficiencies
Parent terms: is a multiple carboxylase deficiency
